decreased superoxide dismutase level
Rattus norvegicus, Rat Genome Database, Mammalian Phenotype annotations

reduction in the amount of the oxidoreductase that catalyzes the reaction between superoxides and hydrogen to yield molecular oxygen and hydrogen peroxide

Identifier: MP:0012659
Parent terms: is a abnormal superoxide dismutase level; is a decreased enzyme/coenzyme level
Child terms with annotated genes: decreased liver superoxide dismutase level (1); decreased kidney superoxide dismutase level (1)

Genes whose perturbation gives this phenotype (1):
- Sod3 (superoxide dismutase 3): PMID:21730301; PMID:31972339

Further genes annotated to more specific terms (1):
- Gja8 (gap junction protein, alpha 8)
